Organism: Xenopus tropicalis
Source: Alliance of Genome Resources disease annotations
Evidence codes: IEA electronic annotation

Associated genes (17):
- apoa1 (apolipoprotein A-I): marker via orthology, IEA based on APOA1 (Hsa)
- axin2 (axin 2): marker via orthology, IEA based on AXIN2 (Hsa)
- cdh1 (cadherin 1, type 1): marker via orthology, IEA based on CDH1 (Hsa)
- cdh3 (cadherin 3): marker via orthology, IEA based on CDH1 (Hsa)
- cldn1 (claudin 1): marker via orthology, IEA based on CLDN1 (Hsa), Cldn1 (Rno)
- ctnnb1 (catenin beta 1): marker via orthology, IEA based on CTNNB1 (Hsa)
- dpep1 (dipeptidase 1): implicated via orthology, IEA based on DPEP1 (Hsa)
- fas (Fas cell surface death receptor): marker via orthology, IEA based on FAS (Hsa)
- gpc3 (glypican 3): marker via orthology, IEA based on GPC3 (Hsa)
- mki67 (marker of proliferation Ki-67): implicated via orthology, IEA based on MKI67 (Hsa)
- nap1l1 (nucleosome assembly protein 1 like 1): marker via orthology, IEA based on NAP1L1 (Hsa)
- sall1 (spalt-like transcription factor 1): marker via orthology, IEA based on SALL1 (Hsa)
- sall4 (spalt-like transcription factor 4): marker via orthology, IEA based on SALL4 (Hsa)
- smo (smoothened, frizzled class receptor): marker via orthology, IEA based on SMO (Hsa)
- spop (speckle type POZ protein): marker via orthology, IEA based on SPOP (Hsa)
- XB5857568 (provisional ortholog of apolipoprotein A1): marker via orthology, IEA based on APOA1 (Hsa)
- zfhx3 (zinc finger homeobox 3): marker via orthology, IEA based on ZFHX3 (Hsa)

Disease: hepatoblastoma
A malignant neoplasm occurring in young children, primarily in the liver, composed of tissue resembling embryonal or fetal hepatic epithelium, or mixed epithelial and mesenchymal tissues. (Stedman, 25th ed)
Identifier: DOID:687
Synonyms: HBL; hepatoblastomas
Parent terms: is a liver cancer; is a Complex and Mixed Neoplasms
